Organism: Caenorhabditis elegans
Source: Alliance of Genome Resources disease annotations
Evidence codes: IEA electronic annotation

Associated genes (1):
- F57C9.6 (G-protein coupled receptors family 1 profile domain-containing protein): implicated via orthology, IEA based on OPN1LW (Hsa)

Disease: red color blindness
Identifier: DOID:13910
Synonyms: CBP; partial colorblindness, protan series; protan defect; protanopia
Parent terms: is a color blindness
